hereditary spastic paraplegia 82
Rattus norvegicus, Alliance of Genome Resources disease annotations

A hereditary spastic paraplegia characterized by onset in infancy of global developmental delay, significant motor impairment, and progressive spasticity mainly affecting the lower limbs that has material basis in homozygous or compound heterozygous mutation in the PCYT2 gene on chromosome 17q25.3.

Identifier: DOID:0112343
Synonyms: spastic paraplegia 82 autosomal recessive; SPG82
Parent terms: is a autosomal recessive disease; is a hereditary spastic paraplegia
Evidence codes: IEA electronic annotation

Associated genes (1):
- Pcyt2 (phosphate cytidylyltransferase 2, ethanolamine): implicated via orthology, IEA based on PCYT2 (Hsa)
